microRNA set: NONHSAG028076
Species: Homo sapiens
Database: miEAA, NPInter mature

microRNAs (3):
hsa-miR-488-3p, hsa-miR-876-5p, hsa-miR-384
